# membrane bending activity

Organism: Schizosaccharomyces pombe
Source: Gene Ontology annotations
Aspect: molecular function
Evidence codes: EXP inferred from experiment; IDA direct assay; IEA electronic annotation; TAS traceable author statement

The activity of bending or deforming a membrane. This activity can occur by multiple mechanisms including the insertion amphipathic domains into one or both leaflets.

Genes annotated directly (8):
- ent1 (epsin): enables, TAS PMID:32997199; IEA
- ent3 (ENTH/VHS domain-containing protein Ent3): enables, IEA
- hva22 (ER membrane organization protein, HVA22/TB2/DP1 family protein): enables, IDA (part of macroautophagy) PMID:37553386; EXP (part of nucleophagy) PMID:37939137; EXP (part of reticulophagy) PMID:37939137
- mug137 (BAR adaptor protein Mug137): enables, TAS PMID:33268381; IEA
- rtn1 (reticulon Rtn1): enables, EXP (occurs in cell division site; part of endoplasmic reticulum tubular network membrane organization) PMID:20434336
- SPOM_SPBC19C2.10 (BAR adaptor protein): enables, TAS PMID:33268381; IEA
- tts1 (tetra-spanning protein 1): enables, EXP (occurs in cell division site; part of endoplasmic reticulum tubular network membrane organization) PMID:20434336
- yop1 (ER membrane protein DP1/Yop1): enables, IDA (occurs in endoplasmic reticulum tubular network; part of endoplasmic reticulum tubular network organization) PMID:37553386

Identifier: GO:0180020
Parent terms: is a molecular_function
